Organism: Homo sapiens
Source: HGNC gene groups

Members (6):
BRF1, GTF2B, GTF2I, GTF3A, TBP, TCEA1

Further genes annotated to more specific terms (38):
BDP1, BRF2, CCNH, CDK7, ERCC2, ERCC3, GTF2A1, GTF2A1L, GTF2A2, GTF2E1, GTF2E2, GTF2F1, GTF2F2, GTF2H1, GTF2H2, GTF2H3, GTF2H4, GTF2H5, GTF3C1, GTF3C2, GTF3C3, GTF3C4, GTF3C5, GTF3C6, MNAT1,
TAF1, TAF10, TAF11, TAF12, TAF13, TAF2, TAF3, TAF4, TAF5, TAF6, TAF7, TAF8, TAF9

Gene group: General transcription factors (GTF)
General transcription factors (GTFs), also known as basal transcriptional factors, are a class of protein transcription factors that bind to specific sites on DNA to activate transcription. GTFs, RNA polymerase, and the mediator multiple protein complex constitute the basic transcriptional apparatus. GTFs are also intimately involved in the process of gene regulation, and most are required for life.
Identifier: HGNC group 565
Child terms with annotated genes: General transcription factor IIH complex subunits (GTF2H) (10); General transcription factor IIE complex subunits (GTF2E) (2); General transcription factor IIIC complex subunits (GTF3C) (6); General transcription factor IIA complex subunits (GTF2A) (3); General transcription factor IIF complex subunits (GTF2F) (2); General transcription factor IID complex subunits (TAF) (14); General transcription factor IIIB complex subunits (4)
